# regulation of bile acid secretion

Organism: Macaca mulatta
Source: Gene Ontology annotations
Aspect: biological process
Evidence codes: IEA electronic annotation

Any process that modulates the frequency, rate or extent of the controlled release of bile acid from a cell or a tissue.

Genes annotated directly (2):
- F6Z8S4: involved in, IEA
- LOC699486 (liver carboxylesterase 1): involved in, IEA

Further genes annotated to more specific terms (1):
- ABCB11 (ATP binding cassette subfamily B member 11)

Identifier: GO:0120188
Parent terms: is a regulation of organic acid transport; is a regulation of secretion
Regulates: regulates bile acid secretion
Child terms with annotated genes: positive regulation of bile acid secretion (1)
